GO term: ornithine decarboxylase inhibitor activity
Species: Escherichia coli K-12
Database: Gene Ontology annotations
Description: Binds to and stops, prevents or reduces the activity of ornithine decarboxylase.
Identifier: GO:0008073
Parent terms: is a enzyme inhibitor activity; is a ornithine decarboxylase regulator activity
Aspect: molecular function
Evidence codes: IDA direct assay

Genes annotated directly (1):
- rpsT (30S ribosomal subunit protein S20): enables, IDA PMID:6392292
